Relations of Homo sapiens PDGFA in curated interaction databases, through Pathway Commons

PDGFA interacts with A2M (HPRD) [PMID 10681572]; ASPH (IntAct/BioGRID) [PMID 32296183]; CLUAP1 (BioGRID) [PMID 29615496]; COL14A1 (BioGRID) [PMID 33961781]; COL1A1 (BioGRID) [PMID 8900172]; COL1A2 (BioGRID) [PMID 8900172]; COL2A1 (BioGRID) [PMID 8900172]; COL3A1 (BioGRID) [PMID 8900172]; COL4A1 (BioGRID) [PMID 8900172]; COL5A1 (BioGRID) [PMID 8900172]; COL6A1 (BioGRID) [PMID 8900172]; DUSP3 (HPRD) [PMID 1281549]; E2F4 (BIND) [PMID 15782160]; EPHA2 (BioGRID) [PMID 35105853]; FN1 (IntAct/DIP) [PMID 19966216]; FURIN (HPRD) [PMID 12670890]; GPC1 (BioGRID) [PMID 27576135]; HSPG2 (BioGRID/HPRD) [PMID 9692901]; LAMB1 (BioGRID) [PMID 33961781]; MAPT (IntAct) [PMID 35063084]; MBD3 (IntAct/BioGRID) [PMID 32296183]; MDFI (IntAct/BioGRID) [PMID 32296183]; PDAP1 (BioGRID/HPRD) [PMID 8780057]; PDGFB (IntAct) [PMID 7679113]; PDGFRA (IntAct/DIP/BioGRID/HPRD) [PMID 2544881, 7679113, 11297552, 15767546, 25241761].
PDGFA interacts with PDGFRB (IntAct) [PMID 7679113]; PLCG1 (BioGRID) [PMID 8443409]; RDH8 (BioGRID) [PMID 33961781]; RIGI (BioGRID) [PMID 32513696]; SNX27 (BioGRID) [PMID 34315543]; SPARC (HPRD) [PMID 1311092]; TXNDC16 (BioGRID) [PMID 33961781]; ZRANB1 (BioGRID) [PMID 35944360].
PDGFA is in a complex with PDGFB (IntAct) [PMID 14681455, 15207811]; PDGFRA (IntAct) [PMID 14681455, 15207811, 18483217]; PDGFRB (IntAct) [PMID 14681455, 15207811].